Set: GOBP_ZYMOSTEROL_METABOLIC_PROCESS
Species: Mus musculus
Database: MSigDB 2026.2.Mm, GO biological process
Description: zymosterol metabolic process
Exact source: GO:0036196

Members (17):
Fdft1, Sqle, Lss, Cyp51, Hmgcs1, Idi1, Lbr, Mvd, Msmo1, Acat2, Fdps, Hmgcr, Mvk, Nsdhl, Hsd17b7, Pmvk, Ch25h
